GO term: sn-glycerol 3-phosphatase activity
Species: Bos taurus
Database: Gene Ontology annotations
Description: Catalysis of the reaction: H2O + sn-glycerol 3-phosphate = glycerol + phosphate.
Identifier: GO:0043136
Parent terms: is a phosphatase activity
Aspect: molecular function
Evidence codes: IBA biological aspect of ancestor; IEA electronic annotation; ISS sequence or structural similarity

Genes annotated directly (1):
- PGP (phosphoglycolate phosphatase): enables, IEA; ISS; IBA
